# oncostatin

Organism: Homo sapiens
Source: Harmonizome dataset GeneRIF Biological Term Annotations
Set type: biological term
Association: gene-biological term associations from literature-supported statements describing functions of genes
Measurement: association by literature curation

Genes (47):
STAT3, CCL13, LIFR, MAPK1, CEBPB, EGR1, LIF, TIMP1, MYC, TGFB1, OSMR, ADAMTS4, ADIPOQ, PLAT, POSTN, SOCS3, JAK3, PRKAR1A, CXCL10, LDLR, JAK1, ICAM1, IFNA1, ANGPT2, STAT1,
IL6ST, MAPK3, ACSL3, ACSL5, FIP1L1, IL6, OSM, MMP13, TGFBI, KITLG, HGF, SERPINA1, CTF1, F2, SERPINE1, AKT1, IL17A, CCL2, CXCL12, VEGFA, PDGFRA, PRKAR2A
